# UACAGCU

Organism: Rattus norvegicus
Source: miEAA, miRBase Seed family mature

microRNAs (1):
rno-miR-9b-3p
